GO term: site of DNA damage
Species: Mus musculus
Database: Gene Ontology annotations
Description: A region of a chromosome at which DNA damage has occurred. DNA damage signaling and repair proteins accumulate at the lesion to respond to the damage and repair the DNA to form a continuous DNA helix.
Identifier: GO:0090734
Parent terms: is a cellular anatomical structure; part of chromosome
Child terms with annotated genes: site of double-strand break (106)
Aspect: cellular component
Evidence codes: IBA biological aspect of ancestor; IDA direct assay; IEA electronic annotation; ISO sequence orthology; ISS sequence or structural similarity

Genes annotated directly (8):
- Atr (ataxia telangiectasia and Rad3 related): is active in, ISS; ISO
- Aunip (aurora kinase A and ninein interacting protein): is active in, IBA | located in, ISS; IEA; ISO
- Chd1l (chromodomain helicase DNA binding protein 1-like): is active in, ISO
- Oard1 (O-acyl-ADP-ribose deacylase 1): is active in, IBA | located in, ISS; IEA; ISO
- Parp1 (poly (ADP-ribose) polymerase family, member 1): is active in, IDA PMID:22736760; ISO | located in, ISS; ISO
- Polk (polymerase (DNA directed), kappa): colocalizes with, ISO | is active in, ISS; IEA; ISO
- Traip (TRAF-interacting protein): is active in, IBA | located in, ISS; IEA; ISO
- Xpc (xeroderma pigmentosum, complementation group C): is active in, IDA PMID:22431748

Genes annotated directly: located in, ISS; IEA; ISO (11):
Adprs, Cbx5, Exd2, H2ax, Hrob, Kat7, Rfwd3, Rpa1, Ubqln4, Wdr76, Xrcc5

Genes annotated directly: located in, ISS; ISO (4):
- Cbx1 (chromobox 1)
- Cbx3 (chromobox 3)
- Cul5 (cullin 5)
- Eloa (elongin A)

Genes annotated directly: is active in, ISO | located in, ISS; IEA; ISO (4):
Hpf1, Parp2, Ercc6, Aplf

Genes annotated directly: located in, ISO (4):
Slfn8, Slfn9, Zmynd8, Aff1

Genes annotated directly: is active in, IEA; ISO (7):
Macroh2a1, Mad2l2, Rbx1, Rev3l, Sirt6, Topbp1, Xrcc1

Genes annotated directly: located in, IEA; ISO (4):
- Chd4 (chromodomain helicase DNA binding protein 4)
- Nkx3-1 (NK3 homeobox 1)
- Parp9 (poly (ADP-ribose) polymerase family, member 9)
- Rev1 (REV1, DNA directed polymerase)

Genes annotated directly: is active in, ISS; IEA; ISO (8):
Ddb2, Ercc8, Firrm, Helq, Mms22l, Polq, Spindoc, Uvssa

Further genes annotated to more specific terms (94):
Actr2, Actr3, Aim2, Arpc1a, Arpc2, Arpc3, Arpc4, Arpc5, Asf1a, Atf2, Atm, Brca2, Brd9, Brme1, Cdkl5, Cgas, Cntd1, Cyren, Ddb1, Dmc1, Dynll1, Epc1, Esco2, Fh1, Helb,
Hells, Htatsf1, Hus1, Hus1b, Iffo1, Inip, Ints3, Kat5, Kdm4d, Lmna, Mbtd1, Mdc1, Mre11a, Nabp1, Nabp2, Nbn, Nhej1, Parp3, Paxx, Peli1, Phf1, Pnkp, Polh, Poll, Prpf19,
Rad17, Rad18, Rad50, Rad51, Rad52, Rad54b, Rad54l, Rbbp8, Rhno1, Rif1, Rnf138, Rnf168, Rnf169, Rnf8, Rpa2, Rpa3, Samhd1, Setmar, Shld1, Shld2, Shld3, Sirt7, Slf1, Slf2, Smarca5,
Smarcad1, Smarcal1, Smc5, Smc6, Smchd1, Spo11, Stk38, Timeless, Tonsl, Trp53, Trp53bp1, Ufl1, Uimc1, Vcp, Was, Wdr70, Wrap53, Xrcc4, Zbtb7a
